GO term: molecular adaptor activity
Species: Saccharomyces cerevisiae S288C
Database: Gene Ontology annotations
Description: The binding activity of a molecule that brings together two or more molecules through a selective, non-covalent, often stoichiometric interaction, permitting those molecules to function in a coordinated way.
Identifier: GO:0060090
Synonyms: binding, bridging
Parent terms: is a molecular_function
Child terms with annotated genes: triplet codon-amino acid adaptor activity (298); protein-macromolecule adaptor activity (249); DNA-DNA tethering activity (1); membrane-membrane adaptor activity (13)
Aspect: molecular function
Further genes annotated only to more specific terms: 549
Evidence codes: EXP inferred from experiment; IBA biological aspect of ancestor; IDA direct assay; IEA electronic annotation; IEP expression pattern; IGI genetic interaction; IMP mutant phenotype; IPI physical interaction

Genes annotated directly (40):
- SNC1 (SNAP receptor SNC1): enables, EXP PMID:9326367
- HPR1 (Hpr1p): enables, IMP PMID:16908536
- ERG28 (Erg28p): enables, IDA (part of ergosterol biosynthetic process; occurs in endoplasmic reticulum membrane; directly positively regulates 3-beta-hydroxysteroid 3-dehydrogenase (NADP+) activity; directly positively regulates C-4 methylsterol oxidase activity; directly positively regulates 3-beta-hydroxysteroid dehydrogenase (NAD+)/C4-decarboxylase activity) PMID:12119386
- DRE2 (electron carrier DRE2): enables, EXP PMID:22487307
- CDC10 (septin CDC10): enables, IDA PMID:15901837; IBA
- ATG11 (autophagy protein ATG11): enables, IGI with ATG17 PMID:17295840; IBA
- GON7 (chromatin DNA-binding EKC/KEOPS complex subunit GON7): enables, EXP PMID:25735745
- SWR1 (chromatin-remodeling protein SWR1): enables, EXP PMID:24507717
- TAF5 (chromatin modification protein): enables, IMP PMID:11585915
- HHO1 (histone H1): enables, EXP PMID:15878177
- YAP1 (DNA-binding transcription factor YAP1): enables, EXP PMID:15318225
- AVO1 (Avo1p): enables, IMP (has input SGD:S000218105) PMID:16002396
- BEM1 (phosphatidylinositol-3-phosphate-binding protein BEM1): enables, IPI with CDC24 (has input CDC24) PMID:11113154; IPI with CDC42 (has input CDC42) PMID:11113154; IPI with CLA4 (has input CLA4) PMID:11113154; IEA
- TAF12 (Taf12p): enables, IMP PMID:9674426
- RQC1 (Rqc1p): enables, IDA (has input CDC48; has input protein polypeptide chain) PMID:27129255
- RNA15 (Rna15p): enables, EXP PMID:21481776
- TAF9 (chromatin modification protein): enables, IMP PMID:9844639
- ATG17 (protein kinase regulatory subunit ATG17): enables, IGI with ATG11 PMID:17295840; IBA
- TSC11 (TORC2 complex subunit TSC11): enables, IMP (has input SGD:S000218105) PMID:16002396
- CDC12 (septin CDC12): enables, IMP PMID:9442111; IBA
- SNC2 (SNAP receptor SNC2): enables, EXP PMID:9731774
- ADR1 (DNA-binding transcription factor ADR1): enables, EXP PMID:9642072
- SGT2 (Sgt2p): enables, IMP PMID:20850366; IBA
- ISD11 (Isd11p): enables, IDA PMID:24045011
- TAF6 (TATA-binding protein-associated factor TAF6): enables, IMP PMID:9844639
- CIN2 (GTPase-activating protein CIN2): enables, EXP PMID:22028797
- UBP8 (ubiquitin-specific protease UBP8): enables, IDA PMID:20434206; IMP PMID:20434206
- MRE11 (MRX complex nuclease subunit): enables, IGI with XRS2 PMID:9845372; IGI with RAD50 PMID:9845372; IMP PMID:9845372
- APC1 (anaphase promoting complex subunit 1): enables, IDA PMID:16481473; IBA
- TAF10 (Taf10p): enables, IMP PMID:11940675
- SIR4 (chromatin-silencing protein SIR4): enables, IMP (has input chromatin silencing complex) PMID:12080091
- SAC3 (Sac3p): enables, EXP PMID:27422657
- SEM1 (proteasome regulatory particle lid subunit SEM1): enables, EXP PMID:22343721; IEP PMID:24412063; EXP PMID:25306921; IBA
- ECM29 (Ecm29p): enables, IDA PMID:20620957; IEA; IBA
- AIR2 (TRAMP complex RNA-binding subunit): enables, EXP PMID:20696927
- MFT1 (Mft1p): enables, IMP PMID:16908536
- RNR2 (ribonucleotide-diphosphate reductase subunit RNR2): enables, EXP PMID:11526233
- POL3 (DNA-directed DNA polymerase delta POL3): enables, IDA PMID:31582849
- USA1 (Usa1p): enables, IDA (has output Hrd1p ubiquitin ligase ERAD-L complex) PMID:20005842
- TAF1 (histone acetyltransferase): enables, IDA PMID:15143185; IMP PMID:15143185; IMP PMID:9844639

Genes annotated directly: enables, IBA (12):
- ADD66 (Add66p)
- CDC11 (septin CDC11)
- CDC3 (septin CDC3)
- CDC39 (CCR4-NOT core subunit CDC39)
- FIS1 (Fis1p)
- PRY1 (sterol-binding protein)
- PRY2 (sterol-binding protein)
- PRY3 (Pry3p)
- REV1 (deoxycytidyl transferase)
- SHS1 (septin SHS1)
- SPR28 (septin SPR28)
- SPR3 (septin SPR3)

Complexes and other annotated entities (1):
- Atg17-Atg31-Atg29 complex: enables, IDA PMID:26753620
